glycogen storage disease VI
Homo sapiens, GenCC gene-disease validity submissions

Identifier: MONDO:0009294

Genes (1):
- PYGL (glycogen phosphorylase L): definitive (autosomal recessive, Ambry Genetics); definitive (autosomal recessive, ClinGen) PMID:9529348 PMID:9536091; strong (autosomal recessive, Genomics England PanelApp); strong (autosomal recessive, Labcorp Genetics (formerly Invitae)) PMID:9529348 PMID:9536091; 3 more
